# Aluminum

Organism: Homo sapiens
Source: Harmonizome dataset CTD Gene-Chemical Interactions
Set type: chemical
Association: gene-chemical associations by manual literature curation
Measurement: association by literature curation

Genes (58):
ACO1, MAPK3, HK1, MTR, MMP2, GSR, PKLR, GNAI1, SNCA, APP, SOD2, CAT, G6PD, IL1B, GNAI2, ACHE, KLK1, GNAQ, DRD2, PTGS2, ACLY, APOB, XDH, F8, NOS2,
BBOX1, TNF, ACE, S100B, MAPT, GFAP, MMP9, BAX, DRD1, FH, OPRD1, TF, ALB, GPX1, ENO2, IGF1, PTH, EPOR, SLC2A1, IDH1, OGDH, BGLAP, TFRC, ATXN3, SCGB1A1,
CHAT, ACO2, PLCD1, CASR, IDH2, MPO, GPD1, HIF1A

Link: http://ctdbase.org/detail.go?type=chem&acc=D000535
